Organism: Homo sapiens
Source: DisGeNET, all sources
Class: Neoplastic Process

Score below 0.1, mostly text-mined (6):
- CYLD (CYLD lysine 63 deubiquitinase)
- KRAS (KRas proto-oncogene, GTPase)
- MYC (MYC proto-oncogene, bHLH transcription factor)
- TP53 (tumor protein p53)
- SIX2 (SIX homeobox 2)
- SATB2 (SATB homeobox 2)

Disease: Surface epithelial-stromal tumor
UMLS: C4551593
